Organism: Xenopus laevis
Source: Gene Ontology annotations
Aspect: molecular function
Evidence codes: IEA electronic annotation

Genes annotated directly (1):
- apln.S: enables, IEA

GO term: apelin receptor binding
Binding to an apelin receptor.
Identifier: GO:0031704
Synonyms: APJ receptor binding
Parent terms: is a neuropeptide receptor binding
